GO Biological Process Annotations 2015
Organism: Homo sapiens
Source: Harmonizome

## negative regulation of mrna modification
Any process that decreases the rate, frequency, or extent of the covalent alteration of one or more nucleotides within an mRNA molecule to produce an mRNA molecule with a sequence that differs from that coded genetically. (Gene Ontology, GO_0090367)
Genes: BAG4

## negative regulation of elastin biosynthetic process
Any process that stops, prevents, or reduces the frequency, rate or extent of the chemical reactions and pathways resulting in the formation of elastin. (Gene Ontology, GO_0051545)
Genes: HBEGF

## udp-glucose metabolic process
The chemical reactions and pathways involving UDP-glucose, uridinediphosphoglucose, a substance composed of glucose in glycosidic linkage with uridine diphosphate. (Gene Ontology, GO_0006011)
Genes: GALT, UGDH, UGGT1, UGGT2, UGP2

## taste bud development
The progression of the taste bud over time, from its formation to the mature state. The taste bud is a specialized area of the tongue that contains taste receptors. (Gene Ontology, GO_0061193)
Genes: BDNF, NTF4

## positive regulation of bone development
Any process that activates or increases the frequency, rate or extent of bone development. (Gene Ontology, GO_1903012)
Genes: ASXL2, ATP6AP1, GPR68, LTF, TNFSF11

## cell wall polysaccharide metabolic process
The chemical reactions and pathways involving cell wall polysaccharides. (Gene Ontology, GO_0010383)
Genes: CHIA

## formate metabolic process
The chemical reactions and pathways involving formate, also known as methanoate, the anion HCOO- derived from methanoic (formic) acid. (Gene Ontology, GO_0015942)
Genes: AMDHD1, FTCD, HAL, MTHFD1L, UROC1

## dimethylallyl diphosphate metabolic process
The chemical reactions and pathways involving dimethylallyl diphosphate. (Gene Ontology, GO_0050993)
Genes: IDI1, IDI2

## negative regulation of collagen binding
Any process that stops, prevents, or reduces the frequency, rate or extent of collagen binding. (Gene Ontology, GO_0033342)
Genes: GTPBP4

## metanephric nephron development
The process whose specific outcome is the progression of a nephron in the metanephros over time, from its formation to the mature structure. A nephron is the functional unit of the kidney. (Gene Ontology, GO_0072210)
Genes: FOXD1, TFAP2A, TFAP2B

## pre-mirna export from nucleus
Transport of pre-microRNAs (pre-miRNAs) from the nucleus to the cytoplasm. Pre-miRNAs are a ~60-70 nucleotide stem loop intermediate in miRNA production, produced by the nuclear cleavage of a primary miRNA (pri-mRNA) transcript. Pre-miRNAs are transported from the nucleus to the cytoplasm where further cleavage occurs to produce a mature miRNA product. (Gene Ontology, GO_0035281)
Genes: XPO5

## adenosine catabolic process
The chemical reactions and pathways resulting in the breakdown of adenosine, adenine riboside, a ribonucleoside found widely distributed in cells of every type as the free nucleoside and in combination in nucleic acids and various nucleoside coenzymes. (Gene Ontology, GO_0006154)
Genes: ADA, MAPDA, ADA2

## atrioventricular node development
The process whose specific outcome is the progression of the atrioventricular (AV) node over time, from its formation to the mature structure. The AV node is part of the cardiac conduction system that controls the timing of ventricle contraction by receiving electrical signals from the sinoatrial (SA) node and relaying them to the His-Purkinje system. (Gene Ontology, GO_0003162)
Genes: MAML1, NOTCH1

## sphinganine metabolic process
The chemical reactions and pathways involving sphinganine, D-erythro-2-amino-1,3-octadecanediol. (Gene Ontology, GO_0006667)
Genes: DEGS2, SPTLC1, SPTLC2

## ureter urothelium development
The process whose specific outcome is the progression of the urothelium of the ureter over time, from its formation to the mature structure. The urothelium is an epithelium that makes up the epithelial tube of the ureter. (Gene Ontology, GO_0072190)
Genes: OSR1, SOX9

## l-cysteine metabolic process
The chemical reactions and pathways involving L-cysteine, the L-enantiomer of 2-amino-3-mercaptopropanoic acid, i.e. (2R)-2-amino-3-mercaptopropanoic acid. (Gene Ontology, GO_0046439)
Genes: AGXT, CDO1

## pattern specification involved in metanephros development
Any developmental process that results in the creation of defined areas or spaces within the metanephros to which cells respond and eventually are instructed to differentiate. (Gene Ontology, GO_0072268)
Genes: FOXD1, IRX1, IRX2, OSR1

## negative regulation of interferon-beta secretion
Any process that stops, prevents, or reduces the frequency, rate, or extent of interferon-beta secretion. (Gene Ontology, GO_0035548)
Genes: LILRB1

## ornithine metabolic process
The chemical reactions and pathways involving ornithine, an amino acid only rarely found in proteins, but which is important in living organisms as an intermediate in the reactions of the urea cycle and in arginine biosynthesis. (Gene Ontology, GO_0006591)
Genes: ALDH18A1, ASL, AZIN2, HNF4A, ODC1, OTC

## enzyme active site formation
The modification of part of an enzyme to form the active site. (Gene Ontology, GO_0018307)
Genes: MOCS3, PARK7

## granulosa cell development
The process whose specific outcome is the progression of a granulosa cell over time, from its formation to the mature structure. Cell development does not include the steps involved in committing a cell to a granulosa cell fate. (Gene Ontology, GO_0060016)
Genes: BMP15

## naphthalene metabolic process
The chemical reactions and pathways involving naphthalene, a fused ring bicyclic aromatic hydrocarbon commonly found in crude oil and oil products. Naphthalene is familiar as the compound that gives mothballs their odor; it is used in the manufacture of plastics, dyes, solvents, and other chemicals, as well as being used as an antiseptic and insecticide. (Gene Ontology, GO_0018931)
Genes: CYP2F1

## acetate ester metabolic process
The chemical reactions and pathways involving an acetate ester, any carboxylic ester where the carboxylic acid component is acetic acid. (Gene Ontology, GO_1900619)
Genes: ACHE, COLQ, SLC44A4, SLC5A7

## regulation of ectoderm development
Any process that modulates the frequency, rate or extent of ectoderm development. (Gene Ontology, GO_2000383)
Genes: FZD7

## ribosomal large subunit assembly
The aggregation, arrangement and bonding together of constituent RNAs and proteins to form the large ribosomal subunit. (Gene Ontology, GO_0000027)
Genes: BRIX1, RPF1, RPF2

## geranyl diphosphate metabolic process
The chemical reactions and pathways involving geranyl diphosphate, the universal precursor of the monoterpenes. (Gene Ontology, GO_0033383)
Genes: FDPS, GGPS1

## transposition, dna-mediated
Any process involved in a type of transpositional recombination which occurs via a DNA intermediate. (Gene Ontology, GO_0006313)
Genes: SETMAR, THAP9, VRTN

## allantoin metabolic process
The chemical reactions and pathways involving allantoin, (2,5-dioxo-4-imidazolidinyl)urea, an intermediate or end product of purine catabolism. (Gene Ontology, GO_0000255)
Genes: ALLC, GHR, STAT5A, STAT5B, URAD

## interferon-gamma biosynthetic process
The chemical reactions and pathways resulting in the formation of interferon-gamma. Interferon gamma is the only member of the type II interferon found so far. (Gene Ontology, GO_0042095)
Genes: IL12B, IL18

## bundle of his development
The process whose specific outcome is the progression of the bundle of His over time, from its formation to the mature structure. The bundle of His is part of the His-Purkinje system that transmits signals from the AV node to the cardiac Purkinje fibers. (Gene Ontology, GO_0003166)
Genes: ID2, NKX2-5, TBX5

